microRNA set: GO0060073 micturition
Species: Mus musculus
Database: miEAA, miRWalk GO mature

microRNAs (1):
mmu-miR-541-5p
